combined oxidative phosphorylation deficiency 55
Saccharomyces cerevisiae S288C, Alliance of Genome Resources disease annotations

A combined oxidative phosphorylation deficiency that has material basis in homozygous, compound heterozygous, or heterozygous mutation in the POLRMT gene on chromosome 19p13.

Identifier: DOID:0070428
Synonyms: COXPD55; POLRMT-RELATED CONDITION
Parent terms: is a autosomal genetic disease; is a combined oxidative phosphorylation deficiency
Evidence codes: IEA electronic annotation

Associated genes (1):
- RPO41 (DNA-directed RNA polymerase): implicated via orthology, IEA based on POLRMT (Hsa)
